lung pleomorphic carcinoma
Mus musculus, Alliance of Genome Resources disease annotations

A pleomorphic carcinoma that is characterized by the presence of malignant glandular or squamous cells associated with malignant giant and spindle cells and that is located in the lung.

Identifier: DOID:0080899
Parent terms: is a lung carcinoma; is a pleomorphic carcinoma
Evidence codes: IEA electronic annotation

Associated genes (2):
- Slc7a5 (solute carrier family 7 (cationic amino acid transporter, y+ system), member 5): marker via orthology, IEA based on SLC7A5 (Hsa)
- Slc3a2 (solute carrier family 3 (activators of dibasic and neutral amino acid transport), member 2): marker via orthology, IEA based on SLC3A2 (Hsa)
